Organism: Rattus norvegicus
Source: Gene Ontology annotations
Aspect: biological process
Evidence codes: IBA biological aspect of ancestor; ISO sequence orthology; ISS sequence or structural similarity

Genes annotated directly (5):
- Grn (granulin precursor): involved in, ISS; ISO
- Cx3cr1 (C-X3-C motif chemokine receptor 1): acts upstream of or within, ISO | involved in, ISS; ISO
- Tyrobp (transmembrane immune signaling adaptor Tyrobp): involved in, IBA; ISO
- Il33 (interleukin 33): involved in, ISO
- Trem2 (triggering receptor expressed on myeloid cells 2): involved in, ISO

GO term: microglial cell activation involved in immune response
The change in morphology and behavior of a microglial cell resulting from exposure to a cytokine, chemokine, cellular ligand, or soluble factor, leading to the initiation or perpetuation of an immune response.
Identifier: GO:0002282
Parent terms: is a microglial cell activation; is a macrophage activation involved in immune response
